# Congenital factor II deficiency

Organism: Homo sapiens
Source: Orphanet rare diseases and associated genes

A rare inherited bleeding disorder due to reduced activity of factor II (FII, prothrombin) and characterized by mucocutaneous and soft tissue bleeding symptoms.

Associated genes (1):
- F2 (coagulation factor II, thrombin): disease-causing germline mutation(s), PMID:25242243 PMID:23852823 PMID:20301327

Identifier: ORPHA:325
Parent terms: is a Congenital vitamin K-dependent coagulation factors deficiency
